Organism: Drosophila melanogaster
Source: Alliance of Genome Resources disease annotations
Evidence codes: IEA electronic annotation

Associated genes (4):
- ClC-c (Chloride channel-c): implicated via orthology, IEA based on clcn3 (Dre)
- Drp1 (Dynamin related protein 1): marker via orthology, IEA based on Dnm1l (Rno)
- Fis1 (Fission, mitochondrial 1): marker via orthology, IEA based on Fis1 (Rno)
- Marf (Mitochondrial assembly regulatory factor): marker via orthology, IEA based on Mfn1 (Rno)

Disease: dental fluorosis
A tooth disease characterized by enamel discoloration resulting from excess fluoride ingestion during tooth formation.
Identifier: DOID:13711
Synonyms: Dental Fluoroses; intrinsic enamel discolouration of fluorosis; Mottled Enamel; Mottled Enamels; mottled teeth; mottling of enamel
Parent terms: is a tooth disease
